Organism: Gallus gallus
Source: Gene Ontology annotations
Aspect: biological process
Evidence codes: IBA biological aspect of ancestor

Genes annotated directly (1):
- LOC424919 (deoxyribodipyrimidine photo-lyase-like): involved in, IBA

GO term: photoreactive repair
The repair of UV-induced T-T, C-T and C-C dimers by directly reversing the damage to restore the original pyrimidines.
Identifier: GO:0000719
Parent terms: is a pyrimidine dimer repair
